Organism: Saccharomyces cerevisiae S288C
Source: Alliance of Genome Resources disease annotations
Evidence codes: IEA electronic annotation

Associated genes (3):
- CTA1 (catalase A): marker via orthology, IEA based on Cat (Rno)
- CTT1 (catalase T): marker via orthology, IEA based on Cat (Rno)
- CYB5 (Cyb5p): marker via orthology, IEA based on CYB5A (Hsa)

Further genes annotated to more specific terms (3):
MET13, MET12, HSP60

Disease: stomatitis
A mouth disease that is characterized by inflammation of the mouth and lips.
Identifier: DOID:9637
Synonyms: Oral Mucositides; Oral Mucositis; Oromucositides; Oromucositis; Stomatitides
Parent terms: is a mouth disease; is a lip disease
Child terms with annotated genes: aphthous stomatitis (3)
